Organism: Homo sapiens
Source: miEAA, miRTarBase mature

microRNAs (28):
- hsa-miR-1827
- hsa-miR-203b-3p
- hsa-miR-24-3p
- hsa-miR-30c-5p
- hsa-miR-383-3p
- hsa-miR-3929
- hsa-miR-4284
- hsa-miR-4478
- hsa-miR-450a-1-3p
- hsa-miR-4649-3p
- hsa-miR-4722-5p
- hsa-miR-4747-5p
- hsa-miR-4761-5p
- hsa-miR-4768-3p
- hsa-miR-485-5p
- hsa-miR-5196-5p
- hsa-miR-665
- hsa-miR-6748-5p
- hsa-miR-6769a-5p
- hsa-miR-6769b-5p
- hsa-miR-6808-5p
- hsa-miR-6821-5p
- hsa-miR-6884-5p
- hsa-miR-6893-5p
- hsa-miR-7158-3p
- hsa-miR-7160-5p
- hsa-miR-7977
- hsa-miR-940

microRNA set: HUS1
